Gene list: TG(20:2n6/14:0/o-18:0)
Species: Homo sapiens
Database: Harmonizome dataset HMDB Metabolites of Enzymes
Link: http://www.hmdb.ca/metabolites/HMDB53276
Set type: metabolite
Association: protein-metabolite associations by manual literature curation
Measurement: association by literature curation

Genes (34):
APOA1, APOA4, APOA5, APOB, APOC3, APOE, CD36, CEL, CES1, CETP, CPT1A, CPT1B, CPT2, DGAT1, DGAT2, LIPA, LIPC, LIPE, LIPF, LIPG, LPL, MGLL, MOGAT1, MOGAT2, MOGAT3,
MTTP, P4HB, PLB1, PNLIP, PNLIPRP1, PNLIPRP2, PNPLA3, PNPLA4, SLC27A1
